Organism: Homo sapiens
Source: ChEA3 tissue library, lung
Content: genes co-expressed with the factor in samples of this tissue

Co-expressed genes (300):
ZNF788P, FAM221A, CA5A, FRRS1L, ZNF793, ZNF506, PDE6A, RPS6KA5, ZNF665, XKR4, ZKSCAN3, RP5-1000K24.2, NIBAN3, CTD-2554C21.2, RP11-307A17.2, ZBTB8B, KIR3DX1, PPP5D1P, NANOG, MCF2L2, ZNF850, SFXN2, CFAP92, HYKK, HAMP,
A1BG, SLC26A8, MGAT4C, MTO1, CCDC30, CTC-281F24.3, ZNF557, CEP43, C2orf81, STRC, CYB5R5, CCDC122, IGHVII-30-43, CRYBB2P1, HELB, KIAA2012, TAF8, ZFP14, LRRC57, LYRM7, ZNF713, GYG2P1, TCAF2, ZNF383, MYT1L,
MYO15A, MORN3, TBC1D32, DISP2, HINFP, ALG11, C4orf36, ZNF493, NOS1, ZNF527, ANKLE1, SLC35E3, GABPB2, AC008072.1, KCNB1, KIF6, ACSM2B, GALR1, TPH2, EYS, ZNF670-ZNF695, ZNF766, MTRFR, TRIM73, RAD51D,
RP11-74M13.4, FGF13, INO80C, LRRTM4, METTL21A, EFCAB3, ZNF519, ABRAXAS1, GFOD2, FAM153B, ZNF585A, RP11-111M22.2, ASPA, SERPINA10, ZNF891, ZNF200, XKR9, TCF23, CHST12, ACSL6, TPTE2P2, MYLK3, C12orf60, ASB3, NPFFR1,
TSLIG3C, ACOT11, HTN3, OR7E94P, RP1-76C18.1, ZDHHC15, FOXL2NB, CCDC169, SLC2A5, GLIPR1L2, TTC7B, GSG1, NXNL2, OLA1P3, ZNF562, C15orf40, ZNF667, AC004813.1, HERC2P8, PCDHA4, C2orf92, HERC2P5, RDH16, ZNF396, ACSM2A,
RP1L1, YWHAQP5, RP11-10O17.1, DRAXIN, PLEKHD1, RP11-308D16.2, ZNF785, CRX, GADL1, TECRL, MROH7, GPALPP1, ZC3H11D, RP11-402K9.1, TMC2, CFAP69, OPRD1, CYB561A3, KCNK6, RNFT2, RP11-646I6.3, UTS2B, NME7, NEGR1, OR4A14P,
LDHAL6CP, XPNPEP3, EPPIN, RP11-153M7.3, RGMA, LCLAT1, HTN1, KLHL33, GOLGA8R, SHC4, SLC7A14, AP002962.1, ZNF844, ZNF529, CFAP97D1, FAM135B, CCDC171, ORC4, ZNF726, PGM5P2, SLC22A25, ABHD12B, ZNF555, LINC02898, ZNF471,
RP5-1063M23.3, SLC24A2, SKINT1L, UNC13C, FAM228B, RP11-536C10.3, ZNF429, CYP46A1, GNRHR2, CYP27C1, RASGRP3, WTIP, C4BPB, SLC14A2, CYB5R4, UNC80, SLC30A4, PARP15, SPATA6L, MAB21L3, DELEC1, MED9, RILPL1, TCEANC2, GABRG3,
SLCO1A2, TMEM236, ZNF225, IGFL4, OPHN1, ZNF426, ZNF556, PGBD2, POTEC, SSBP2, RP11-9J18.1, L2HGDH, HLA-L, DPY19L2P2, TMEM212, RP11-226E21.4, PIGP, ADCY2, PACRGL, CCDC90B, RP11-192H23.4, CHRNA7, RP11-484L7.2, SPRYD4, FAM47E,
CATSPERG, ZNF37BP, AL023806.1, TMEM182, RP11-47I22.4, SLC13A5, CA5B, AC073333.1, TOGARAM2, DYNAP, ZNF169, EFCAB11, NUBPL, SNX29P2, ZNF674, ADAMTSL3, REXO1L1P, SLC9A4, CCDC125, DNM1P46, CFAP54, ABCA9, RP11-526A4.1, ZNF445, CYSLTR1,
OPRM1, ZSCAN30, SPINK9, CHST6, HTRA4, CDH8, CACNB4, ZNF773, EFCAB6, MMS22L, AC008565.1, CYP3A5, EIF4E, SPC25, SLC52A1, DRC8, INPP5B, TMPRSS11BNL, RP11-169L17.3, REDIC1, TMEM192, PKD1L2, ATP10B, AGO3, ZBTB25,
CLN5, LCN15, ZNF382, SULT1C5P, ZNF549, CHP2, ZNF8, STK33, DHODH, PAAF1, ARL10, KCNV1, ZNF273, CSMD3, TSSC2, ANKRD20A3P, SHISA9, ZNF677, KPNA5, TRPV3, ERVW-1, ANKRD20A8P, COL28A1, RP1-274L7.4, SULT1B1

Transcription factor: ZNF568 (zinc finger protein 568)
